Organism: Mus musculus
Source: miEAA, miRBase Family precursor

microRNAs (2):
mmu-mir-873a, mmu-mir-873b

microRNA set: mir-873
